Organism: Saccharomyces cerevisiae S288C
Source: Gene Ontology annotations
Aspect: molecular function
Evidence codes: EXP inferred from experiment; IBA biological aspect of ancestor; IDA direct assay; IEA electronic annotation; IGI genetic interaction; IMP mutant phenotype; RCA reviewed computational analysis

Genes annotated directly (2):
- OPI3: enables, EXP PMID:22001639; EXP PMID:2445736; EXP PMID:2684666; IEA
- CHO2: enables, EXP PMID:2198947; EXP PMID:22001639; IDA PMID:2445736; IGI with OPI3 PMID:2445736; 6 more

GO term: phosphatidylethanolamine N-methyltransferase activity
Catalysis of the reaction: S-adenosyl-L-methionine + phosphatidylethanolamine = S-adenosyl-L-homocysteine + H+ + phosphatidyl-N-methylethanolamine.
Identifier: GO:0004608
Parent terms: is a N-methyltransferase activity; is a S-adenosylmethionine-dependent methyltransferase activity
